Organism: Homo sapiens
Source: DisGeNET, all sources
Class: Finding

Score 0.1 to 0.3 (11):
- ABL1 (ABL proto-oncogene 1, non-receptor tyrosine kinase)
- CHD1 (chromodomain helicase DNA binding protein 1)
- MAF (MAF bZIP transcription factor)
- KMT2A (lysine methyltransferase 2A)
- POLA1 (DNA polymerase alpha 1, catalytic subunit)
- CNTNAP1 (contactin associated protein 1)
- ZEB2 (zinc finger E-box binding homeobox 2)
- MAN1B1 (mannosidase alpha class 1B member 1)
- ANKRD11 (ankyrin repeat domain 11)
- KCNK9 (potassium two pore domain channel subfamily K member 9)
- TRMT1 (tRNA methyltransferase 1)

Disease: Broad eyebrow
UMLS: C1856121
